Organism: Homo sapiens
Source: Harmonizome dataset DISEASES Text-mining Gene-Disease Association Evidence Scores
Set type: disease
Association: gene-disease associations from automated text-mining of biomedical literature
Measurement: association by text-mining

Genes (11):
IFNA2 CD99 SMUG1 MLANA F9 TYR F7 UBA52 CHGA COX5A NRAS

Set: malignant skin fibrous histiocytoma
